Organism: Homo sapiens
Source: DISEASES (Jensen lab), knowledge channel; confidence from 1 to 5

Genes annotated directly: confidence 5, MedlinePlus (9):
LRMDA, MC1R, GPR143, OCA2, TYR, DCT, SLC45A2, TYRP1, SLC24A5

Term: ICD10:E703
